Organism: Homo sapiens
Source: Enrichr library Rummagene signatures
Set type: gene sets mined from supplementary tables of open-access papers
Resource: https://rummagene.com/

Labelled up (123):
- CLDN4 (claudin 4)
- MTSS1 (MTSS I-BAR domain containing 1)
- SLC30A9 (solute carrier family 30 member 9)
- GIGYF1 (GRB10 interacting GYF protein 1)
- CRYM (crystallin mu)
- CTH (cystathionine gamma-lyase)
- ADSS2 (adenylosuccinate synthase 2)
- SLC25A19 (solute carrier family 25 member 19)
- PLAGL1 (PLAG1 like zinc finger 1)
- EMP1 (epithelial membrane protein 1)
- ASPG (asparaginase)
- PITPNC1 (phosphatidylinositol transfer protein cytoplasmic 1)
- SLC28A1 (solute carrier family 28 member 1)
- PMEL (premelanosome protein)
- S100A13 (S100 calcium binding protein A13)
- PRPS1 (phosphoribosyl pyrophosphate synthetase 1)
- GJC1 (gap junction protein gamma 1)
- EBF1 (EBF transcription factor 1)
- MAP3K1 (mitogen-activated protein kinase kinase kinase 1)
- FGF4 (fibroblast growth factor 4)
- PIWIL4 (piwi like RNA-mediated gene silencing 4)
- FEZ1 (fasciculation and elongation protein zeta 1)
- POFUT4 (protein O-fucosyltransferase 4)
- ARC (activity regulated cytoskeleton associated protein)
- NANOGP8 (Nanog homeobox retrogene P8)
- ACCSL (1-aminocyclopropane-1-carboxylate synthase homolog (inactive) like)
- NANOG (Nanog homeobox)
- LTB (lymphotoxin beta)
- PATL2 (PAT1 homolog 2)
- ENOX1 (ecto-NOX disulfide-thiol exchanger 1)
- SOD3 (superoxide dismutase 3)
- NPY (neuropeptide Y)
- MIB1 (MIB E3 ubiquitin protein ligase 1)
- MYOF (myoferlin)
- HLX (H2.0 like homeobox)
- TRPM1 (transient receptor potential cation channel subfamily M member 1)
- GSTA1 (glutathione S-transferase alpha 1)
- TRO (trophinin)
- NMRK1 (nicotinamide riboside kinase 1)
- KBTBD2 (kelch repeat and BTB domain containing 2)
- COX6B2 (cytochrome c oxidase subunit 6B2)
- PTPRD (protein tyrosine phosphatase receptor type D)
- YPEL2 (yippee like 2)
- SAT1 (spermidine/spermine N1-acetyltransferase 1)
- KLF2 (KLF transcription factor 2)
- GSTA2 (glutathione S-transferase alpha 2)
- SOCS3 (suppressor of cytokine signaling 3)
- XKR9 (XK related 9)
- MCAM (melanoma cell adhesion molecule)
- IFITM3 (interferon induced transmembrane protein 3)
- IDO2 (indoleamine 2,3-dioxygenase 2)
- CUEDC1 (CUE domain containing 1)
- ADH1B (alcohol dehydrogenase 1B (class I), beta polypeptide)
- AQP3 (aquaporin 3 (Gill blood group))
- MORC1 (MORC family CW-type zinc finger 1)
- FXYD6P3 (FXYD domain containing ion transport regulator 6 pseudogene 3)
- TEF (TEF transcription factor, PAR bZIP family member)
- IFITM1 (interferon induced transmembrane protein 1)
- ADH1A (alcohol dehydrogenase 1A (class I), alpha polypeptide)
- TCF4 (transcription factor 4)
- PDGFC (platelet derived growth factor C)
- GSTA3 (glutathione S-transferase alpha 3)
- NAV2 (neuron navigator 2)
- PSD (pleckstrin and Sec7 domain containing)
- CHD9 (chromodomain helicase DNA binding protein 9)
- MAL (mal, T cell differentiation protein (MAL blood group))
- IGFBP2 (insulin like growth factor binding protein 2)
- NFIA (nuclear factor I A)
- GSTM1 (glutathione S-transferase mu 1)
- IFI27 (interferon alpha inducible protein 27)
- CSGALNACT1 (chondroitin sulfate N-acetylgalactosaminyltransferase 1)
- IFI27L2 (interferon alpha inducible protein 27 like 2)
- FOS (Fos proto-oncogene, AP-1 transcription factor subunit)
- CDX1 (caudal type homeobox 1)
- ZBTB44 (zinc finger and BTB domain containing 44)
- ADHFE1 (alcohol dehydrogenase iron containing 1)
- FHIT (fragile histidine triad diadenosine triphosphatase)
- GCH1 (GTP cyclohydrolase 1)
- SRCAP (Snf2 related CREBBP activator protein)
- LRRC31 (leucine rich repeat containing 31)
- GATA1 (GATA binding protein 1)
- MBNL1 (muscleblind like splicing regulator 1)
- SOX2 (SRY-box transcription factor 2)
- GPR143 (G protein-coupled receptor 143)
- SPIC (Spi-C transcription factor)
- ZNF423 (zinc finger protein 423)
- LMO3 (LIM domain only 3)
- JPH3 (junctophilin 3)
- GSTA5 (glutathione S-transferase alpha 5)
- SLC52A3 (solute carrier family 52 member 3)
- RAB26 (RAB26, member RAS oncogene family)
- IFI27L1 (interferon alpha inducible protein 27 like 1)
- TFAP2C (transcription factor AP-2 gamma)
- NTN1 (netrin 1)
- DNAJC5G (DnaJ heat shock protein family (Hsp40) member C5 gamma)
- BTG1 (BTG anti-proliferation factor 1)
- TFCP2L1 (transcription factor CP2 like 1)
- AQP9 (aquaporin 9)
- GRIK4 (glutamate ionotropic receptor kainate type subunit 4)
- AHNAK2 (AHNAK nucleoprotein 2)
- GSTM5 (glutathione S-transferase mu 5)
- S100A1 (S100 calcium binding protein A1)
- SDC2 (syndecan 2)
- LRRC34 (leucine rich repeat containing 34)
- FXYD6 (FXYD domain containing ion transport regulator 6)
- THG1L (tRNA-histidine guanylyltransferase 1 like)
- MMP2 (matrix metallopeptidase 2)
- UBD (ubiquitin like modifier D)
- IFI35 (interferon induced protein 35)
- FN1 (fibronectin 1)
- GRXCR1 (glutaredoxin and cysteine rich domain containing 1)
- ADH1C (alcohol dehydrogenase 1C (class I), gamma polypeptide)
- KDM3A (lysine demethylase 3A)
- NANOGP1 (Nanog homeobox pseudogene 1)
- PDGFB (platelet derived growth factor subunit B)
- IGDCC3 (immunoglobulin superfamily DCC subclass member 3)
- RRAGD (Ras related GTP binding D)
- PRICKLE2 (prickle planar cell polarity protein 2)
- GPNMB (glycoprotein nmb)
- MYL11 (myosin light chain 11)
- CTNNA3 (catenin alpha 3)
- CPSF4L (cleavage and polyadenylation specific factor 4 like)
- PRRX1 (paired related homeobox 1)

Gene list: PMC10015890-ADVS-10-2204177-s001.xlsx-stress Related Gene sets-BOROVIAK DIAPAUSE UP
Study: PMC10015890
